microRNA set: CRYBA1
Species: Homo sapiens
Database: miEAA, miRTarBase mature

microRNAs (1):
hsa-miR-335-5p
